# RNA (guanine-N7)-methylation

Organism: Bos taurus
Source: Gene Ontology annotations
Aspect: biological process
Evidence codes: IBA biological aspect of ancestor; IEA electronic annotation

The addition of a methyl group to the N7 atom in the base portion of a guanine nucleotide residue in an RNA molecule.

Genes annotated directly (2):
- METTL1 (methyltransferase 1, tRNA methylguanosine): involved in, IEA; IBA
- WDR4 (WD repeat domain 4): involved in, IEA

Further genes annotated to more specific terms (4):
- TRMT112 (tRNA methyltransferase activator subunit 11-2)
- RNMT (RNA guanine-7 methyltransferase)
- RAMAC (RNA guanine-7 methyltransferase activating subunit)
- BUD23 (BUD23 rRNA methyltransferase and ribosome maturation factor)

Identifier: GO:0036265
Parent terms: is a RNA methylation
Child terms with annotated genes: rRNA (guanine-N7)-methylation (2); tRNA (guanine-N7)-methylation (2); RNA 5'-cap (guanine-N7)-methylation (2)
